Organism: Homo sapiens
Source: Harmonizome dataset HMDB Metabolites of Enzymes
Set type: metabolite
Association: protein-metabolite associations by manual literature curation
Measurement: association by literature curation

Genes (26):
APOC2, CEL, CES1, DGAT1, DGAT2, GPAT3, LIPC, LIPE, LIPF, LIPG, LPL, MGLL, MOGAT1, MOGAT2, MOGAT3, MTTP, P4HB, PLB1, PLIN4, PNLIP, PNLIPRP1, PNLIPRP2, PNLIPRP3, PNPLA2, PNPLA3,
PNPLA4

Gene list: TG(18:1(9Z)/16:0/18:3(9Z,12Z,15Z))[iso6]
Link: http://www.hmdb.ca/metabolites/HMDB10451
